# ISOXANTHOHUMOL

Organism: Homo sapiens
Source: Probes & Drugs

Targets (5):
- ESR1 (estrogen receptor 1): cellular pActivity 5.85
- BACE1 (beta-secretase 1): biochemical pActivity 4.56
- PRKCQ (protein kinase C theta): biochemical pActivity 4.5
- PDPK1 (3-phosphoinositide dependent protein kinase 1): biochemical pActivity 4.23
- PRKCA (protein kinase C alpha): biochemical pActivity 4.34
